Organism: Mus musculus
Source: TISSUES (Jensen lab), knowledge channel; confidence from 1 to 5
Aspect: BrendaTissueOBO

Genes annotated directly (1):
- Tle6 (transducin-like enhancer of split 6): confidence 4, UniProtKB-RC

Term: acute promyelocytic leukemia cell
A subtype of acute myelogenous leukemia (AML), a cancer of the blood and bone marrow. In APL, there is an abnormal accumulation of immature granulocytes called promyelocytes.
Identifier: BTO:0004585
Parent terms: is a acute myeloid leukemia cell
